# protein localization to lipid droplet

Organism: Gallus gallus
Source: Gene Ontology annotations
Aspect: biological process
Evidence codes: IEA electronic annotation

A process in which a protein is transported to, or maintained in, a location on or within a lipid droplet.

Genes annotated directly (2):
- AUP1 (AUP1 lipid droplet regulating VLDL assembly factor): involved in, IEA
- PRKAA2 (protein kinase AMP-activated catalytic subunit alpha 2): involved in, IEA

Identifier: GO:1990044
Synonyms: protein localisation to adiposome; protein localisation to lipid body; protein localisation to lipid droplet; protein localisation to lipid particle; protein localization to adiposome; protein localization to lipid body
Parent terms: is a protein localization to organelle
